CTD Gene-Chemical Interactions
Organism: Homo sapiens
Source: Harmonizome
Chemical-gene interactions curated from literature

## NC 174
Genes: GNAT3

## 1-hydroxy-1-hydroperoxynonane
Genes: CEBPB, CXCL8

## Gabexate
Genes: IL1B, SLC22A2, TNF

## benzylamine
A primary amine compound having benzyl as the N-substituent. It has been isolated from Moringa oleifera (horseradish tree). (Chemical Entities of Biological Interest Ontology, CHEBI_40538)
Genes: AHR

## Nomifensine
Genes: FOS, SLC18A2, SLC6A3, SLC6A4

## Metipranolol
3-(Propan-2-ylamino)propane-1,2-diol in which the hydrogen of the primary hydroxy group is substituted by a 4-acetoxy-2,3,5-trimethylphenoxy group. A non-cardioselective beta-blocker, it is used to lower intra-ocular pressure in the management of open-angle glaucoma. (Chemical Entities of Biological Interest Ontology, CHEBI_6897)
Genes: BCL2, CASP3, GRK1, PARP1

## ((Py-3')TPP-Ru(phen)2Cl)Cl
Genes: BAX, BCL2

## astressin-2B
Genes: IL6, POMC, TNF, UCN

## Sulfonium Compounds
Genes: MGAM

## mesoporphyrin IX
Genes: CRH, HPX

## Maltose
Genes: MGAM, SLC2A2, SLC2A3

## 2-iodo-7,8-dibromodibenzo-1,4-dioxin
Genes: AHR

## Oxyphenbutazone
Genes: GSTP1

## p-nitrophenol glucuronide
Genes: UGT2B15

## O(6)-benzyl-2'-deoxyguanosine
Genes: MGMT

## PX-866
An organic heterotetracyclic compound that is obtained from wortmanin via aminolysis of its furan ring by diallyl amine. (Chemical Entities of Biological Interest Ontology, CHEBI_65345)
Genes: BAD

## morphine-3-glucuronide
A morphinane alkaloid that has formula C23H27NO9. (Chemical Entities of Biological Interest Ontology, CHEBI_80631)
Genes: IL1B, TLR4

## gentamicin C
Genes: SLC5A1

## Bacitracin
A mixture of at least nine closely related homodetic cyclic peptides produced by Bacillus subtilis and B. licheniformis, which is particularly active against Gram-positive bacteria. (Chemical Entities of Biological Interest Ontology, CHEBI_28669)
Genes: ACHE

## 2-chloro-N-(2,6-diethylphenyl)acetamide
Genes: CYP3A4

## bis(2-guanidinoethyl)disulfide
Genes: MPO

## 1-palmitoyl-2-(epoxycyclopentenone)-sn-glycero-3-phosphocholine
Genes: KCNAB2

## N-(2-hydroxybenzoyl)tyramine
Genes: IL1B, MPO, TNF

## carfilzomib
Genes: AFP, MMP2, PRKCSH, TIMP1

## deltorphin II, Ala(2)-
Genes: OPRD1

## naloxone benzoylhydrazone
Genes: OPRK1

## phosphomannopentaose sulfate
Genes: FGF1, FGF2, HPSE, VEGFA

## Fluocinolone Acetonide
A fluorinated steroid that is flunisolide in which the hydrogen at position 9 is replaced by fluorine. A corticosteroid with glucocorticoid activity, it is used (both as the anhydrous form and as the dihydrate) in creams, gels and ointments for the treatment of various skin disorders. (Chemical Entities of Biological Interest Ontology, CHEBI_31623)
Genes: XDH

## pralidoxime
A pyridinium ion that is 1-methylpyridinium substituted by a (hydroxyimino)methyl group at position 2. (Chemical Entities of Biological Interest Ontology, CHEBI_8354)
Genes: ACHE, BCHE, CAT, SLC22A2, TSHB

## Trifluoroethanol
Genes: GABBR1, GABRA2, GABRB1, GH1, GLRA1, PRNP

